Gene set: 17611561-SuppTable3
Species: Homo sapiens
Database: Harmonizome dataset GeneSigDB Published Gene Signatures
Study: PMID:17611561
Link: http://genesigdb.org/genesigdb/signaturedetail.jsp?signatureId=17611561-SuppTable3
Set type: PubMedID
Association: gene-PubMedID associations by PubMedID of publication reporting gene signature
Measurement: association by data aggregation

Genes (45):
- LPL (lipoprotein lipase)
- MAP3K8 (mitogen-activated protein kinase kinase kinase 8)
- WSB2 (WD repeat and SOCS box containing 2)
- CD79B (CD79b molecule)
- PRKCI (protein kinase C iota)
- SYK (spleen associated tyrosine kinase)
- MCL1 (MCL1 apoptosis regulator, BCL2 family member)
- BCL2A1 (BCL2 related protein A1)
- AKAP12 (A-kinase anchoring protein 12)
- ICAM1 (intercellular adhesion molecule 1)
- CSNK2A1 (casein kinase 2 alpha 1)
- FYN (FYN proto-oncogene, Src family tyrosine kinase)
- NFKB1 (nuclear factor kappa B subunit 1)
- IER3 (immediate early response 3)
- CD38 (CD38 molecule)
- PAWR (pro-apoptotic WT1 regulator)
- SEPTIN7 (septin 7)
- SOS1 (SOS Ras/Rac guanine nucleotide exchange factor 1)
- CHN2 (chimerin 2)
- TNFSF10 (TNF superfamily member 10)
- AKT3 (AKT serine/threonine kinase 3)
- PI3 (peptidase inhibitor 3)
- BLNK (B cell linker)
- RIPK2 (receptor interacting serine/threonine kinase 2)
- CCND2 (cyclin D2)
- BRCA1 (BRCA1 DNA repair associated)
- IL1B (interleukin 1 beta)
- ILK (integrin linked kinase)
- CLDN15 (claudin 15)
- TNFAIP3 (TNF alpha induced protein 3)
- FAF1 (Fas associated factor 1)
- NFATC1 (nuclear factor of activated T cells 1)
- RUVBL1 (RuvB like AAA ATPase 1)
- OASL (2'-5'-oligoadenylate synthetase like)
- CAMK2D (calcium/calmodulin dependent protein kinase II delta)
- GAB1 (GRB2 associated binding protein 1)
- GADD45B (growth arrest and DNA damage inducible beta)
- BTK (Bruton tyrosine kinase)
- TRAF5 (TNF receptor associated factor 5)
- TCL1A (TCL1 family AKT coactivator A)
- PRKCZ (protein kinase C zeta)
- CDC16 (cell division cycle 16)
- IL6 (interleukin 6)
- CSNK2B (casein kinase 2 beta)
- TLE1 (TLE family member 1, transcriptional corepressor)
